melancholic depression
Homo sapiens, Alliance of Genome Resources disease annotations

A major depressive disorder characterized by near-complete absence of pleasure.

Identifier: DOID:1595
Synonyms: clinical depression; endogenous depression; major depressive disorder with melancholic features; melancholia; melancholias
Parent terms: is a major depressive disorder
Child terms with annotated genes: postpartum depression (3)
Evidence codes: IEA electronic annotation

Associated genes (5):
- HAP1 (huntingtin associated protein 1): implicated via orthology, IEA based on Hap1 (Mmu)
- PCLO (piccolo presynaptic cytomatrix protein): implicated via orthology, IEA based on Pclo (Mmu)
- DISC1 (DISC1 scaffold protein): implicated via orthology, IEA based on Disc1 (Mmu)
- TPH2 (tryptophan hydroxylase 2): implicated via orthology, IEA based on Tph2 (Mmu)
- MORC1 (MORC family CW-type zinc finger 1): implicated via orthology, IEA based on Morc1 (Mmu)

Further genes annotated to more specific terms (3):
- GABRD (gamma-aminobutyric acid type A receptor subunit delta)
- IL10 (interleukin 10)
- TPH1 (tryptophan hydroxylase 1)
